Organism: Homo sapiens
Source: ChEA3 tissue library, cervix
Content: genes co-expressed with the factor in samples of this tissue

Co-expressed genes (300):
SLIRP-OT1, RP5-1000K24.2, PDE4C, PNLIPRP1, CACNG8, CA6, KCNV1, GRM4, C2orf81, IGSF1, KLRD1, GFI1B, CES4A, PDZD7, HTN3, KCNJ6, TIGIT, ELF5, USHBP1, KHDC1, PIWIL2, PLA2G4C, PRKN, GABPB2, RP11-286N22.8,
SLFN12L, FADS6, OPRD1, CCDC125, AGXT, TMEM216, HELB, IL40, PRND, ABCD2, ZNF670-ZNF695, DNAH7, SPACA9, DRC3, SLC27A5, AKAP5, DZANK1, ORAI2, FAM153CP, COX18, LRTOMT, TFDP2, ASB8, ZNF99, CCDC144A,
ATP1B2, SV2C, ZBTB8B, CCDC30, DTNA, C8orf34, TMEM116, SHH, SV2B, PXMP4, PDE6A, ATP1A4, ZNF835, SYT5, CCDC150, SSTR2, DMBT1L1, LY6G5C, ASPA, RPL7P31, TRAPPC2, RP3-499B10.3, RPF2P1, TMEM213, RP11-468E2.4,
C4orf36, TCF23, RP11-635N19.2, BCAS4, KLF8, ASB4, XPNPEP3, ZNF788P, PRDM9, ZNF273, RPL21P127, CHRNA7, CTB-47B8.1, PAAF1, CTC-484M2.1, RPP14, TSLIG3C, TMEM236, HTR1DP1, SETP5, IGHVII-30-43, ATP6V0D2, MAP4K1, HTN1, PCBD2,
CA5A, HMGN2P46, HINFP, ZNF548, RPS6KA5, CPAMD8, METTL2B, ITIH5, GTF2IRD2, FBXO27, ZNF264, SAR1B, RP11-462B18.1, FBXL18, UGT1A1, RP11-694O4.1, HMGCS2, CIROZ, NBR2, AC008132.13, KCNG4, TRMT10B, AL354828.2, AKR1B10P2, MAB21L3,
RP11-69L16.5, RPS6P20, SLC51A, RP11-709A23.2, MCF2L2, IL22, APOOL, ASB3, GTF2IRD2P1, IGHVII-20-3, FAM221A, ATP9B, IL2, GUCA2A, RP13-228J13.6, TOGARAM2, PCDHGA8, SLC17A4, C2, PDCD5P1, LRRIQ4, MRPS33P2, ZNF677, ZNF101, ELOCP14,
ELOCP7, BOLA2P1, RPL17P3, HLA-DRB8, PPP1R2C, NDUFA5P12, MRPS21P1, RP11-665E10.1, RPL5P4, ABC7-481722F1.1, C3orf49, KCTD19, RP11-163O19.10, RP11-1099M24.7, ZNF26, CCL17, AQP7P2, TLK2P1, AC010492.2, TRAPPC4, ALG11, CNKSR3, NACAP7, LAIR2, GATA3,
NIBAN3, ZNF8, NRBF2P3, SNRPD2P1, HOOK3, REG1A, SLC25A5P2, AQP8, CTD-2206N4.4, RP5-966M1.7, TAF8, ERC2, HEPACAM2, NRBF2P4, RPS26P35, RPS17P2, RP3-525L6.2, TMPRSS13, KCNB1, TASP1, E2F3P2, GLB1L3, HS3ST1, GPA33, RP11-586D19.1,
NAIP, NDUFV3, ENPP6, REXO1L1P, PYCARD, CATSPERG, CTD-2301A4.3, TMPPE, RPL15P2, FANCD2OS, RP11-162G10.1, MAGEB10, DPRXP4, IRAK1BP1, RPL12P25, VSTM1, CCDC90B, SVOP, RP11-45P15.2, SULT2A1, CYP4V2, PKD2L1, AMD1P4, GPR155, TLDC2,
IFT22, SIRPG, ZNF552, ST13P18, TCF7, KCNA7, GPR137C, RP4-597J3.1, CNTNAP2, INMT, ZNF713, ZNF429, RPL35AP12, PSMD9, HMGB1P24, RP3-476K8.4, CFAP97D1, TSPAN19, ACTN2, ZBTB8A, SPN, AS3MT, HSPB9, RP11-157K17.5, DEPDC4,
PREX2, RP11-621K7.1, STARD10, RP11-476B13.2, CATSPER2, TYW5, CHST12, DTHD1, CYB5D2, SRP72P2, MRPL48, DUSP28, OPA3, PRSS27, TRIM69, AC008565.1, DDX50P1, AP003068.18, IQCN, COQ6, IKZF3, ZNF793, CTC-398G3.2, C15orf40, NLRC3,
APOA4, LRCH3, ZNHIT1, CA1, TMEM108, SYTL2, DRC8, ZNF620, C6orf141, PABPC1P11, BCAS1, ZMAT1, PRRG3, ZNF812P, TRBC1, PANO1, MGC2752, RP11-99A14.1, SUOX, GSG1, TLR5, TNFRSF10C, MYL10, TMEM145, ATG10

Transcription factor: ZNF233 (zinc finger protein 233)
